# NCOR1 (nuclear receptor corepressor 1) (part 2 of 7)

Organism: Homo sapiens
Source: GTRD 20.06
Method: at least one ChIP-seq meta-cluster of the factor in the promoter, -1000 to +100 bp from the transcription start site

Bound genes, continued:
BX539320.1, BYSL, BZW1, BZW1-AS1, BZW2, C10orf105, C10orf143, C10orf53, C10orf88, C10orf88B, C10orf95-AS1, C11orf21, C11orf24, C11orf52, C11orf58, C11orf68, C11orf71, C11orf91, C11orf96, C11orf98, C12orf42, C12orf57, C12orf60, C12orf74, C12orf76,
C13orf46, C14orf119, C14orf93, C15orf40, C15orf61, C15orf62, C16orf46, C16orf46-AS1, C16orf54, C16orf82, C16orf95, C16orf95-DT, C17orf100, C17orf58, C17orf67, C17orf75, C18orf32, C18orf54, C19orf12, C19orf25, C19orf33, C19orf38, C19orf44, C19orf47, C19orf48P,
C19orf53, C19orf73, C19orf81, C19orf84, C1D, C1GALT1, C1GALT1C1, C1GALT1C1L, C1orf105, C1orf122, C1orf159, C1orf167, C1orf174, C1orf198, C1orf21, C1orf210, C1orf216, C1orf220, C1orf232, C1orf35, C1orf50, C1orf52, C1orf56, C1orf74, C1QBP,
C1QTNF1, C1QTNF1-AS1, C1QTNF2, C1QTNF6, C1R, C1RL, C1RL-AS1, C2, C20orf141, C20orf96, C21orf58, C21orf91, C22orf23, C22orf39, C22orf46P, C2CD2, C2CD2L, C2CD3, C2CD4A, C2CD4D, C2CD5, C2orf15, C2orf42, C2orf68, C2orf69,
C2orf76, C2orf92, C3, C3AR1, C3orf18, C3orf38, C3orf52, C3orf80, C3orf86P, C3P1, C4BPB, C4orf17, C4orf33, C4orf36, C4orf46, C4orf51, C5AR2, C5orf15, C5orf22, C5orf24, C5orf34, C5orf47, C5orf52, C5orf63, C6,
C6orf120, C6orf132, C6orf136, C6orf141, C6orf163, C6orf47, C6orf52, C6orf62, C6orf89, C7, C7orf25, C7orf57, C8A, C8B, C8G, C8orf33, C8orf34, C8orf34-AS1, C8orf44, C8orf48, C8orf74, C8orf76, C8orf82, C8orf88, C9,
C9orf152, C9orf40, C9orf43, C9orf72, C9orf78, C9orf85, CA1, CA10, CA11, CA12, CA13, CA14, CA2, CA5B, CA5BP1, CA8, CA9, CAAP1, CAB39, CAB39L, CABCOCO1, CABIN1, CABLES1, CABLES2, CABP1,
CABP1-DT, CABP4, CABP5, CABYR, CACFD1, CACHD1, CACNA1A, CACNA1D, CACNA1G, CACNA1G-AS1, CACNA2D1, CACNA2D3, CACNA2D4, CACNB1, CACNB2, CACNB3, CACNG2, CACTIN, CACTIN-AS1, CACUL1, CACYBP, CAD, CADM4, CADPS, CADPS2,
CAGE1, CALB2, CALCB, CALCOCO1, CALCOCO2, CALD1, CALHM5, CALM1, CALM2, CALM3, CALML4, CALN1, CALR, CALR3, CALU, CAMK1, CAMK1D, CAMK2B, CAMK2D, CAMK2N1, CAMK2N2, CAMK4, CAMKK1, CAMKK2, CAMKMT,
CAMLG, CAMP, CAMSAP1, CAMSAP2, CAMSAP3, CAMTA1, CAMTA2, CAND1, CAND2, CANT1, CANX, CAP1, CAP1P2, CAP2, CAPG, CAPN1, CAPN1-AS1, CAPN10, CAPN12, CAPN14, CAPN15, CAPN2, CAPN5, CAPN7, CAPN8,
CAPN9, CAPNS1, CAPRIN1, CAPRIN2, CAPS2, CAPZA1, CAPZA2, CAPZB, CARD10, CARD14, CARD19, CARD8, CARD8-AS1, CARD9, CARF, CARHSP1, CARHSP1-DT, CARM1, CARMIL1, CARMIL2, CARMIL3, CARNMT1, CARS1, CARS1-AS1, CARS2,
CASC11, CASC16, CASC2, CASC3, CASD1, CASK, CASKIN1, CASKIN2, CASP1, CASP10, CASP2, CASP3, CASP4, CASP5, CASP6, CASP7, CASP8, CASP8AP2, CASP9, CASQ2, CASS4, CAST, CASTOR1, CASTOR3P, CASZ1,
CAT, CATIP, CATIP-AS1, CATSPER2P1, CATSPERB, CATSPERD, CATSPERE, CATSPERG, CATSPERQ, CAV1, CAV2, CAV2-DT, CAVIN2, CBFA2T2, CBFA2T3, CBFB, CBL, CBLB, CBLIF, CBLL1, CBLL1-AS1, CBLN1, CBLN3, CBR1, CBR3-AS1,
CBR4, CBX1, CBX2, CBX3, CBX4, CBX5, CBX6, CBX7, CBX8, CBY1, CC2D1A, CC2D1B, CC2D2A, CC2D2B, CCAR1, CCAR2, CCDC102A, CCDC102B, CCDC106, CCDC107, CCDC112, CCDC116, CCDC117, CCDC12, CCDC120,
CCDC121, CCDC124, CCDC125, CCDC126, CCDC127, CCDC13, CCDC13-AS1, CCDC134, CCDC136, CCDC137, CCDC137P1, CCDC138, CCDC141, CCDC142, CCDC146, CCDC149, CCDC15, CCDC150, CCDC157, CCDC158, CCDC159, CCDC162P, CCDC163, CCDC167, CCDC169,
CCDC169-SOHLH2, CCDC170, CCDC171, CCDC174, CCDC175, CCDC178, CCDC18, CCDC181, CCDC183-AS1, CCDC186, CCDC187, CCDC191, CCDC194, CCDC196, CCDC22, CCDC24, CCDC25, CCDC28A, CCDC28A-AS1, CCDC28B, CCDC3, CCDC32, CCDC33, CCDC34, CCDC38,
CCDC39-AS1, CCDC40, CCDC43, CCDC47, CCDC50, CCDC51, CCDC57, CCDC59, CCDC6, CCDC61, CCDC62, CCDC66, CCDC68, CCDC7, CCDC71, CCDC71L, CCDC74A, CCDC74B, CCDC77, CCDC78, CCDC8, CCDC80, CCDC82, CCDC83, CCDC85A,
CCDC85C, CCDC86, CCDC87, CCDC88A, CCDC88B, CCDC88C, CCDC88C-DT, CCDC9, CCDC90B, CCDC91, CCDC92, CCDC92B, CCDC93, CCDC97, CCDC9B, CCHCR1, CCIN, CCL1, CCL16, CCL20, CCL24, CCL25, CCL27, CCL3, CCL3-AS1,
CCL3L3, CCL4, CCL4L2, CCL5, CCM2, CCN1, CCN2, CCN5, CCNA2, CCNB1, CCNB1IP1, CCNB2, CCNB3, CCNC, CCND1, CCND2, CCND3, CCNDBP1, CCNE1, CCNE2, CCNF, CCNG1, CCNG2, CCNH, CCNI,
CCNJL, CCNK, CCNL1, CCNL2, CCNO-DT, CCNP, CCNQ, CCNT1, CCNT2, CCNY, CCNYL1, CCP110, CCPG1, CCR10, CCR2, CCR4, CCR5, CCR5AS, CCR6, CCRL2, CCS, CCSAP, CCSER1, CCSER2, CCT2,
CCT3, CCT4, CCT5, CCT6A, CCT6B, CCT6P3, CCT7, CCT8, CCZ1B, CCZ1P1, CD101, CD101-AS1, CD14, CD151, CD160, CD163L1, CD164, CD180, CD200R1, CD207, CD22, CD226, CD244, CD247, CD27-AS1,
CD274, CD276, CD2AP, CD2BP2, CD300A, CD320, CD33, CD34, CD36, CD37, CD38, CD3D, CD4, CD40LG, CD44, CD44-DT, CD46, CD46P1, CD47, CD53, CD55, CD58, CD59, CD6, CD63,
CD63-AS1, CD68, CD69, CD7, CD72, CD79A, CD79B, CD81, CD82, CD83, CD86, CD8A, CD9, CD99L2, CDA, CDADC1, CDAN1, CDC123, CDC14A, CDC14B, CDC16, CDC20, CDC20-DT, CDC23, CDC25A,
CDC25B, CDC25C, CDC26, CDC27, CDC34, CDC37, CDC37L1, CDC37L1-DT, CDC40, CDC42, CDC42BPA, CDC42BPB, CDC42BPG, CDC42EP1, CDC42EP3, CDC42EP4, CDC42EP5, CDC42SE1, CDC42SE2, CDC45, CDC50A, CDC5L, CDC6, CDC7, CDC73,
CDCA2, CDCA3, CDCA4, CDCA5, CDCA7, CDCA7L, CDCA8, CDCP1, CDH1, CDH13-AS2, CDH15, CDH20, CDH22, CDH24, CDHR1, CDHR2, CDHR3, CDHR5, CDIP1, CDIPT, CDIPTOSP, CDK1, CDK10, CDK11A, CDK11B,
CDK12, CDK13, CDK14, CDK16, CDK17, CDK19, CDK2, CDK20, CDK2AP1, CDK2AP2, CDK4, CDK5, CDK5R1, CDK5RAP1, CDK5RAP2, CDK5RAP3, CDK6, CDK6-AS1, CDK7, CDK8, CDK9, CDKAL1, CDKL1, CDKL3, CDKL5,
CDKN1A, CDKN1B, CDKN1C, CDKN2A, CDKN2AIP, CDKN2B, CDKN2C, CDKN2D, CDKN3, CDNF, CDON, CDPF1, CDR2, CDR2-DT, CDRT15P3, CDS1, CDS2, CDT1, CDV3, CDYL, CDYL-AS1, CDYL2, CEACAM16-AS1, CEACAM21, CEACAM3,
CEACAM7, CEBPA, CEBPA-DT, CEBPB-AS1, CEBPE, CEBPG, CEBPZ, CEBPZOS, CECR2, CECR3, CELA2A, CELA2B, CELF1, CELF2, CELF3, CELF4, CELF6, CELSR1, CELSR2, CELSR3, CEMIP, CEMIP2, CEMP1, CENATAC, CEND1,
CENPA, CENPBD1P, CENPC, CENPE, CENPF, CENPH, CENPI, CENPK, CENPL, CENPM, CENPN, CENPO, CENPP, CENPQ, CENPS, CENPS-CORT, CENPT, CENPU, CENPV, CENPW, CENPX, CEP104, CEP112, CEP120, CEP128,
CEP131, CEP135, CEP15, CEP152, CEP162, CEP164, CEP164P1, CEP170, CEP19, CEP192, CEP192P1, CEP20, CEP250, CEP290, CEP295, CEP295NL, CEP350, CEP41, CEP43, CEP44, CEP57L1, CEP63, CEP68, CEP70, CEP72,
CEP76, CEP78, CEP83, CEP83-DT, CEP85, CEP85L, CEP89, CEP95, CEPT1, CERCAM, CERKL, CERS1, CERS2, CERS3, CERS4, CERS5, CERS6, CERS6-AS1, CERT1, CES2, CES4A, CETN3, CETN3-AS1, CFAP119, CFAP144,
CFAP161, CFAP184, CFAP20, CFAP206, CFAP20DC, CFAP210, CFAP221, CFAP251, CFAP263, CFAP276, CFAP298, CFAP298-TCP10L, CFAP300, CFAP36, CFAP410, CFAP418, CFAP43, CFAP45, CFAP52, CFAP53, CFAP54, CFAP57, CFAP58, CFAP58-DT, CFAP61,
CFAP65-AS1, CFAP68, CFAP69, CFAP70, CFAP73, CFAP96, CFAP97, CFAP97D1, CFAP99, CFB, CFD, CFDP1, CFH, CFI, CFL1, CFL1P1, CFL1P8, CFL2, CFLAR, CFLAR-AS1, CFP, CFTR, CGAS, CGB1, CGGBP1,
CGN, CGREF1, CGRRF1, CH25H, CHAC1, CHAC2, CHAD, CHAF1A, CHAF1B, CHAMP1, CHCHD1, CHCHD10, CHCHD2, CHCHD2P1, CHCHD2P5, CHCHD3, CHCHD4, CHCHD5, CHCHD6, CHCHD7, CHCT1, CHD1, CHD1L, CHD2, CHD3,
CHD4, CHD5, CHD7, CHD8, CHD9, CHD9NB, CHDH, CHEK1, CHEK2, CHERP, CHFR, CHI3L2, CHIC1, CHIC2, CHID1, CHILL1, CHIT1, CHKA, CHKB, CHKB-CPT1B, CHKB-DT, CHL1, CHLSN, CHML, CHMP1A,
CHMP1B, CHMP2A, CHMP2B, CHMP3, CHMP4A, CHMP4B, CHMP4C, CHMP5, CHMP6, CHMP7, CHN2, CHODL, CHORDC1, CHP1, CHPF, CHPF2, CHPT1, CHRAC1, CHRDL2, CHRM3, CHRM3-AS2, CHRNA10, CHRNA4, CHRNA5, CHRNA9,
CHRNB4, CHROMR, CHST10, CHST11, CHST12, CHST13, CHST15, CHST2, CHSY1, CHSY3, CHTF18, CHTF8, CHTOP, CHUK, CHURC1, CHURC1-FNTB, CIAO1, CIAO2A, CIAO2B, CIAO3, CIAPIN1, CIB1, CIB2, CIB3, CIB4,
CIBAR1, CIC, CIDEA, CIDEB, CIDEC, CIDECP1, CILK1, CILP, CILP2, CIMAP1B, CIMAP3, CIMIP5, CIMIP6, CINP, CIP2A, CIPC, CIRBP, CIRBP-AS1, CIROZ, CIRSR, CISD1, CISD2, CISD3, CISH, CISTR,
CIT, CITED1, CITED2, CITED4, CIZ1, CKAP2, CKAP2-DT, CKAP2L, CKAP4, CKAP5, CKB, CKLF, CKLF-CMTM1, CKMT2, CKMT2-AS1, CKS1B, CKS2, CLASP1, CLASP2, CLASRP, CLBA1, CLCA1, CLCC1, CLCF1, CLCN2,
CLCN3, CLCN5, CLCN6, CLCN7, CLCNKB, CLDN1, CLDN12, CLDN14, CLDN14-AS1, CLDN16, CLDN19, CLDN2, CLDN20, CLDN23, CLDN4, CLDN5, CLDN6, CLDN7, CLDND1, CLDND1-AS1, CLDND2, CLEC11A, CLEC12B, CLEC16A, CLEC2A,
CLEC2B, CLEC2D, CLEC2L, CLEC4OP, CLEC7A, CLGN, CLHC1, CLIC1, CLIC2, CLIC3, CLIC4, CLIC5, CLIC6, CLINT1, CLIP1, CLIP2, CLIP3, CLIP4, CLK1, CLK2, CLK3, CLK4, CLLU1, CLN3, CLN5,
CLN6, CLN8, CLN8-AS1, CLNK, CLNS1A, CLOCK, CLP1, CLPB, CLPP, CLPTM1, CLPTM1L, CLPX, CLRN3, CLSPN, CLSTN1, CLSTN2, CLSTN3, CLTA, CLTB, CLTC, CLTCL1, CLU, CLUH, CLUHP3, CLUHP5,
CLUL1, CLVS1, CLVS2, CLYBL, CMAHP, CMBL, CMC1, CMC2, CMC4, CMIP, CMPK1, CMPK1P2, CMPK2, CMTM2, CMTM3, CMTM4, CMTM6, CMTM8, CMTR1, CMTR2, CNBD2, CNBP, CNDP2, CNEP1R1, CNGA1,
CNGA3, CNGA4, CNIH1, CNIH2, CNIH3, CNIH3-AS2, CNIH4, CNKSR1, CNKSR3, CNN1, CNN3, CNNM2, CNNM3, CNNM4, CNOT1, CNOT10, CNOT11, CNOT12, CNOT2, CNOT4, CNOT6, CNOT6L, CNOT7, CNOT8, CNOT9,
CNP, CNPPD1, CNPY1, CNPY2, CNPY3, CNPY4, CNR1, CNR2, CNST, CNTD1, CNTLN, CNTN2, CNTN4, CNTNAP1, CNTNAP2, CNTNAP4, CNTRL, CNTROB, COA1, COA3, COA4, COA5, COA6, COA6-AS1, COA7,
COA8, COASY, COCH, COCH-AS1, COG1, COG2, COG3, COG4, COG5, COG6, COG7, COG8, COIL, COL11A2P1, COL13A1, COL16A1, COL17A1, COL18A1-AS2, COL19A1, COL1A1, COL20A1, COL21A1, COL24A1, COL28A1, COL2A1,
COL4A2, COL4A3, COL5A1, COL6A1, COL6A4P1, COL6A5, COL6A6, COL7A1, COL8A1, COL8A2, COL9A2, COL9A3, COLCA1, COLEC11, COLGALT1, COLGALT2, COLQ, COMMD1, COMMD10, COMMD2, COMMD3, COMMD3-BMI1, COMMD4, COMMD5, COMMD6,
COMMD7, COMMD8, COMMD9, COMP, COMT, COMTD1, COP1, COPA, COPB1, COPB2, COPB2-DT, COPE, COPG1, COPG2, COPS2, COPS3, COPS4, COPS5, COPS6, COPS7A, COPS7B, COPS8, COPS8-DT, COPS9, COPZ1,
COQ10A, COQ10B, COQ2, COQ4, COQ5, COQ6, COQ7, COQ7-DT, COQ8A, COQ8B, COQ9, CORIN-AS1, CORO1A, CORO1B, CORO1C, CORO2A, CORO2B, CORO6, CORO7, COSMOC, COTL1, COX10, COX10-DT, COX11, COX14,
COX15, COX16, COX17, COX18, COX19, COX20, COX4I1, COX5A, COX5B, COX6A1, COX6A2, COX6B1, COX6C, COX6CP14, COX6CP7, COX7A1, COX7A2, COX7A2L, COX7B, COX7C, COX7CP3, COX8A, COXFA4, CP, CPA1,
CPA5, CPAMD8, CPAP, CPB1, CPB2-AS1, CPD, CPE, CPEB1, CPEB1-AS1, CPEB2, CPEB2-DT, CPEB3, CPEB4, CPED1, CPLANE1, CPLANE2, CPLX1, CPLX2, CPLX3, CPM, CPN1, CPNE1, CPNE2, CPNE3, CPNE5,
CPNE6, CPNE8, CPOX, CPPED1, CPQ, CPSF1, CPSF2, CPSF3, CPSF4, CPSF4L, CPSF6, CPSF7, CPT1A, CPT1B, CPT1C, CPT2, CPTP, CPVL, CPVL-AS2, CPXM1, CR1L, CR2, CR559946.1, CRABP1, CRABP2,
CRACD, CRACDL, CRACR2A, CRACR2B, CRADD, CRAMP1, CRAT, CRAT37, CRB1, CRB3, CRBN, CRCP, CREB1, CREB3, CREB3L1, CREB3L2, CREB3L2-AS1, CREB3L3, CREB3L4, CREB5, CREBBP, CREBL2, CREBRF, CREBZF, CRELD1,
CRELD2, CREM, CRHBP, CRHR1, CRIM1, CRIP1, CRIP2, CRIPT, CRIPTO, CRISP1, CRISPLD2, CRK, CRKL, CRLF1, CRLF3, CRLS1, CRMP1, CRNKL1, CROCC, CROCC2, CROCCP2, CROCCP3, CROT, CRPPA, CRPPA-AS1,
CRTAC1, CRTAP, CRTC1, CRTC2, CRTC3, CRTC3-AS1, CRY1, CRY2, CRYAB, CRYBA2, CRYBB1, CRYBB2, CRYBB2P1, CRYBG1, CRYBG2, CRYGEP, CRYGN, CRYGS, CRYM, CRYZ, CRYZL1, CRYZL2P, CRYZL2P-SEC16B, CS, CSAD,
CSDC2, CSDE1, CSE1L, CSE1L-DT, CSF1, CSF1R, CSF2RA, CSF2RB, CSF3R, CSGALNACT1, CSGALNACT2, CSGALNACT2-DT, CSHL1, CSK, CSKMT, CSMD1, CSNK1A1, CSNK1D, CSNK1E, CSNK1G1, CSNK1G2, CSNK1G3, CSNK2A1, CSNK2A2, CSNK2B,
CSPG4, CSPG5, CSPP1, CSRNP1, CSRNP2, CSRNP3, CSRP1, CSRP1-AS1, CSRP2, CST3, CST5, CST7, CSTB, CSTF1, CSTF2, CSTF2T, CSTF3, CSTF3-DT, CSTPP1, CT66, CT70, CT75, CTB-1I21.1, CTBP1, CTBP1-DT,
CTBP2, CTC1, CTCF, CTCFL, CTDNEP1, CTDP1, CTDP1-DT, CTDSP1, CTDSP2, CTDSPL, CTDSPL2, CTF1, CTH, CTHRC1, CTNNA1, CTNNA1-AS1, CTNNA2, CTNNB1, CTNNBIP1, CTNNBIP1-AS1, CTNNBL1, CTNND1, CTNS, CTPS1, CTR9,
CTSA, CTSB, CTSC, CTSD, CTSE, CTSG, CTSH, CTSL, CTSV, CTSZ, CTTN, CTTNBP2, CTTNBP2NL, CTU1, CTU2, CTXN1, CTXN2, CUEDC1, CUEDC2, CUL1, CUL2, CUL3, CUL4A, CUL4B, CUL5,
CUL7, CUTA, CUTC, CUX1, CUX2, CWC15, CWC22, CWC25, CWC27, CWF19L1, CX3CR1, CXADR, CXCL1, CXCL12, CXCL16, CXCL2, CXCL3, CXCL6, CXCL8, CXCL9, CXCR3, CXorf38, CXorf49C, CXorf58, CXXC1,
CXXC1P1, CXXC4, CXXC4-AS1, CXXC5, CYB561, CYB561A3, CYB561D1, CYB561D2, CYB5A, CYB5B, CYB5D1, CYB5D2, CYB5R1, CYB5R3, CYB5R4, CYB5R5, CYBA, CYBC1, CYBRD1, CYC1, CYCS, CYCSP5, CYFIP1, CYFIP2, CYGB,
CYLD, CYMP, CYMP-AS1, CYP11A1, CYP17A1, CYP19A1, CYP1B1, CYP1B1-AS1, CYP20A1, CYP24A1, CYP26A1, CYP27B1, CYP2A7, CYP2AB1P, CYP2B6, CYP2B7P, CYP2C8, CYP2D6, CYP2E1, CYP2J2, CYP2R1, CYP2W1, CYP39A1, CYP3A4, CYP3A43,
CYP3A5, CYP46A1, CYP4B1, CYP4F11, CYP4F12, CYP4F22, CYP4F3, CYP4V2, CYP4Z1, CYP51A1, CYP51A1-AS1, CYP7A1, CYREN, CYRIB, CYSLTR1, CYSRT1, CYSTM1, CYTH1, CYTH2, CYTH3, CYTH4, CYTIP, CYTL1, CYTOR, CZIB,
CZIB-DT, D2HGDH, DAAM1, DAB1, DAB2, DACH2, DACT1, DACT3, DACT3-AS1, DAD1, DAG1, DAGLA, DAGLB, DALRD3, DANCR, DAND5, DANT2, DAOA, DAP, DAP-DT, DAP3, DAPK1, DAPK2, DAPK3, DAPP1,
DARS1, DARS1-AS1, DARS2, DAXX, DAZAP1, DAZAP2, DBF4, DBF4B, DBI, DBIL5P, DBN1, DBNDD1, DBNDD2, DBNL, DBP, DBR1, DCAF1, DCAF11, DCAF12, DCAF13, DCAF15, DCAF16, DCAF17, DCAF4, DCAF4L1,
DCAF5, DCAF6, DCAF7, DCAF8, DCAKD, DCBLD1, DCBLD2, DCDC1, DCHS2, DCK, DCLRE1A, DCLRE1B, DCLRE1C, DCN, DCP1A, DCP1B, DCP2, DCPH1, DCPS, DCTD, DCTN1, DCTN2, DCTN3, DCTN4, DCTN5,
DCTN6, DCTN6-DT, DCTPP1, DCUN1D1, DCUN1D2, DCUN1D3, DCUN1D4, DCUN1D5, DCXR, DCXR-DT, DDA1, DDAH1, DDAH2, DDB1, DDB2, DDC, DDC-AS1, DDHD1, DDHD2, DDI2, DDIAS, DDIT3, DDIT4, DDIT4-AS1, DDIT4L-AS1,
DDN, DDOST, DDR1, DDRGK1, DDX1, DDX10, DDX11, DDX11-AS1, DDX11L17, DDX17, DDX18, DDX18P3, DDX19A, DDX19A-DT, DDX19B, DDX20, DDX21, DDX23, DDX24, DDX25, DDX27, DDX28, DDX31, DDX39A, DDX39B,
DDX39B-AS1, DDX3X, DDX41, DDX42, DDX46, DDX47, DDX49, DDX5, DDX50, DDX51, DDX52, DDX54, DDX55, DDX56, DDX59, DDX59-AS1, DDX6, DDX60L, DEAF1, DECR1, DECR2, DEDD, DEDD2, DEF6, DEF8,
DEFB116, DEFB119, DEFB130C, DEGS1, DEGS2, DEK, DELE1, DELEC1, DEMA1, DENND10, DENND11, DENND1A, DENND1B, DENND1C, DENND2A, DENND2B, DENND2C, DENND2D, DENND3, DENND3-AS1, DENND4A, DENND4B, DENND4C, DENND5A, DENND5B,
DENND5B-AS1, DENND6A, DENND6A-DT, DENND6B, DENR, DEPDC1, DEPDC1B, DEPDC4, DEPDC5, DEPDC7, DEPP1, DEPTOR, DERA, DERL1, DERL2, DESI1, DESI2, DET1, DFFA, DFFB, DGAT1, DGAT2, DGAT2-DT, DGCR2, DGCR6L,
DGCR8, DGKA, DGKD, DGKE, DGKG, DGKH, DGKI, DGKK, DGKQ, DGKZ, DGLUCY, DGUOK, DGUOK-AS1, DHCR24, DHCR7, DHCR7-DT, DHDDS, DHDH, DHFR, DHFR2, DHH-AS1, DHODH, DHPS, DHRS1, DHRS11,
DHRS12, DHRS13, DHRS2, DHRS3, DHRS4, DHRS4-AS1, DHRS4L1, DHRS4L2, DHRS7, DHRS7B, DHRS9, DHTKD1, DHX15, DHX16, DHX29, DHX30, DHX33, DHX34, DHX35, DHX36, DHX37, DHX38, DHX40, DHX57, DHX58,
DHX8, DHX9, DIABLO, DIAPH1, DIAPH3, DIAPH3-AS1, DICER1, DICER1-AS1, DIDO1, DIMT1, DIMT1P1, DIO1, DIP2A, DIP2B, DIP2C, DIP2C-AS1, DIPK1A, DIPK2A, DIRAS2, DIRC3, DIS3, DIS3L, DIS3L-AS1, DIS3L2, DISC1,
DISP2, DISP3, DIXDC1, DKC1, DKK1, DKKL1, DLAT, DLC1, DLD, DLEU2, DLG1, DLG1-AS1, DLG2, DLG3, DLG4, DLG5, DLGAP1, DLGAP1-AS5, DLGAP1-AS6, DLGAP4, DLGAP4-AS1, DLGAP5, DLK2, DLL1, DLL3,
DLL4, DLST, DLX1, DLX2, DLX2-DT, DLX3, DLX4, DMAC2, DMAC2L, DMAP1, DMBT1L1, DMBX1, DMD, DMGDH, DMKN, DMPK, DMRTA2, DMRTC2, DMTF1, DMTF1-AS1, DMTN, DMWD, DMXL1, DMXL2, DNA2,
DNAAF1, DNAAF10, DNAAF11, DNAAF19, DNAAF2, DNAAF3, DNAAF3-AS1, DNAAF4, DNAAF4-CCPG1, DNAAF5, DNAAF6, DNAAF8, DNAAF9, DNAH1, DNAH11, DNAH14, DNAH17, DNAH2, DNAH3, DNAH5, DNAH6, DNAH7, DNAH8, DNAI1, DNAI2,
DNAI3, DNAI4, DNAI7, DNAJA1, DNAJA2, DNAJA2-DT, DNAJA3, DNAJB1, DNAJB11, DNAJB12, DNAJB13, DNAJB14, DNAJB2, DNAJB4, DNAJB5, DNAJB5-DT, DNAJB6, DNAJB6P7, DNAJB8, DNAJB9, DNAJC1, DNAJC10, DNAJC11, DNAJC13, DNAJC14,
DNAJC16, DNAJC17, DNAJC18, DNAJC19, DNAJC2, DNAJC21, DNAJC24, DNAJC25, DNAJC25-GNG10, DNAJC27, DNAJC27-AS1, DNAJC28, DNAJC3, DNAJC3-DT, DNAJC30, DNAJC4, DNAJC5, DNAJC5G, DNAJC6, DNAJC7, DNAJC8, DNAJC9, DNAJC9-AS1, DNAL1, DNAL4,
DNALI1, DNASE1, DNASE1L1, DNASE1L2, DNASE2, DND1, DNHD1, DNLZ, DNM1, DNM1L, DNM2, DNM3, DNMBP, DNMBP-AS1, DNMT1, DNMT3A, DNPEP, DNPEP-AS1, DNPH1, DNTTIP1, DNTTIP2, DOC2A, DOCK1, DOCK10, DOCK11,
DOCK2, DOCK3, DOCK4, DOCK6, DOCK7, DOCK7-DT, DOCK8, DOCK9, DOHH, DOK1, DOK3, DOK4, DOLK, DONSON, DOP1A, DOP1B, DORIP1, DOT1L, DPAGT1, DPCD, DPEP1, DPF1, DPF2, DPF3, DPH1,
DPH3, DPH5, DPH5-DT, DPH6, DPH6-DT, DPH7, DPM1, DPM2, DPM3, DPP10-AS3, DPP3, DPP4, DPP6, DPP7, DPP8, DPP9, DPPA4P2, DPY19L1, DPY19L2, DPY19L2P3, DPY19L3, DPY19L3-DT, DPY19L4, DPY30, DPYD,
DPYSL2, DPYSL3, DR1, DRAM1, DRAM2, DRAP1, DRC1, DRC10, DRC11, DRC3, DRC7, DRC8, DRC9, DRD1, DRG1, DRG2, DROSHA, DSC1, DSC2, DSCC1, DSCR8, DSCR9, DSE, DSG1-AS1, DSG2,
DSN1, DSP, DSP-AS1, DST, DSTN, DSTYK, DTD1, DTD2, DTHD1, DTL, DTNA, DTNB, DTNBP1, DTWD1, DTWD2, DTX3L, DTX4, DTYMK, DUBR, DUOXA1, DUS1L, DUS2, DUS3L, DUS4L, DUSP1,
DUSP10, DUSP11, DUSP12, DUSP13B, DUSP14, DUSP15, DUSP16, DUSP18, DUSP19, DUSP2, DUSP21, DUSP22, DUSP23, DUSP28, DUSP3, DUSP4, DUSP5, DUSP6, DUSP8, DUSP9, DUT, DUT-AS1, DUX4L18, DUXAP11, DVL1,
DVL2, DVL3, DXO, DYM, DYNC1H1, DYNC1I2, DYNC1LI1, DYNC1LI2, DYNC1LI2-DT, DYNC2H1, DYNC2I1, DYNC2I2, DYNC2LI1, DYNLL1, DYNLL2, DYNLL2-DT, DYNLRB1, DYNLRB2, DYNLT1, DYNLT2, DYNLT2B, DYNLT3, DYNLT4, DYNLT5, DYRK1A,
DYRK1B, DYRK2, DYRK3, DYRK3-AS1, DYRK4, DYSF, DZANK1, DZIP3, E2F1, E2F2, E2F3, E2F4, E2F5, E2F6, E2F7, E2F8, E4F1, EAF1, EAF2, EAPP, EARS2, EBAG9, EBF1, EBF4, EBLN3P,
EBNA1BP2, EBPL, ECD, ECE1, ECE2, ECH1, ECHDC1, ECHDC2, ECI1, ECI2, ECI2-DT, ECM1, ECPAS, ECSIT, ECT2, EDARADD, EDC3, EDC4, EDEM1, EDEM2, EDEM3, EDF1, EDIL3, EDIL3-DT, EDN1,
EDNRB, EDRF1, EDRF1-DT, EEA1, EED, EEF1A1, EEF1A1P23, EEF1A1P24, EEF1A1P42, EEF1AKMT1, EEF1AKMT2, EEF1AKMT3, EEF1B2, EEF1D, EEF1E1, EEF1G, EEF1GP4, EEF2, EEF2K, EEFSEC, EEIG1, EEIG2, EEPD1, EFCAB10, EFCAB11,
EFCAB12, EFCAB13, EFCAB14, EFCAB5, EFCAB6, EFCAB7, EFEMP2, EFHB, EFHC1, EFHD1, EFHD2, EFL1, EFNA1, EFNA3, EFNA4, EFNA4-EFNA3, EFNA5, EFNB1, EFNB2, EFR3B, EFTUD2, EGF, EGFL7, EGFLAM, EGFLAM-AS1,
EGFR, EGLN1, EGLN2, EGLN3, EGOT, EGR1, EGR2, EGR3, EGR4, EHBP1, EHBP1-AS1, EHBP1L1, EHD1, EHD2, EHD3, EHD4, EHF, EHHADH, EHMT1, EHMT2, EI24, EID1, EID2B, EIF1, EIF1AD,
EIF1AX, EIF1B, EIF2A, EIF2AK1, EIF2AK2, EIF2AK3, EIF2AK3-DT, EIF2AK4, EIF2B1, EIF2B2, EIF2B3, EIF2B4, EIF2B5, EIF2D, EIF2S1, EIF2S2, EIF2S3, EIF3A, EIF3B, EIF3D, EIF3E, EIF3EP3, EIF3F, EIF3G, EIF3H,
EIF3I, EIF3J, EIF3J-DT, EIF3K, EIF3L, EIF3M, EIF4A1, EIF4A2, EIF4A3, EIF4B, EIF4E, EIF4E1B, EIF4E2, EIF4EBP2, EIF4EBP3, EIF4ENIF1, EIF4G1, EIF4G2, EIF4G3, EIF4H, EIF5, EIF5A, EIF5A2, EIF5B, EIF6,
EIPR1, ELAC1, ELAC2, ELANE, ELAPOR1, ELAPOR2, ELAVL1, ELAVL2, ELAVL3, ELAVL4, ELF1, ELF2, ELF3, ELFN1-AS1, ELK1, ELK3, ELK4, ELL, ELL2, ELL3, ELMO1, ELMO2, ELMO3, ELMOD1, ELMOD2,
ELMOD3, ELN-AS1, ELOA, ELOA-AS1, ELOB, ELOC, ELOF1, ELOVL1, ELOVL2, ELOVL2-AS1, ELOVL3, ELOVL4, ELOVL5, ELOVL6, ELOVL7, ELP1, ELP2, ELP3, ELP4, ELP4-AS1, ELP5, ELP6, ELSPBP1, EMB, EMBP1,
EMC1, EMC1-AS1, EMC10, EMC2, EMC3, EMC4, EMC6, EMC7, EMC8, EMC9, EMD, EME1, EME2, EMG1, EMG1-1, EMILIN2, EML1, EML2, EML3, EML4, EML5, EML6, EMP1, EMP3, EMSY,
EMSY-DT, EMX2OS, EN1, ENAH, ENC1, ENDOG, ENDOV, ENGASE, ENKUR, ENO1, ENO1-AS1, ENO3, ENOPH1, ENOSF1, ENOX1, ENOX2, ENPP3, ENPP4, ENPP6, ENSA, ENSG00000004866, ENSG00000064489, ENSG00000100101, ENSG00000105694, ENSG00000105793,
ENSG00000105889, ENSG00000111780, ENSG00000111850, ENSG00000112541, ENSG00000115239, ENSG00000116957, ENSG00000119812, ENSG00000120341, ENSG00000120709, ENSG00000122872, ENSG00000124224, ENSG00000124593, ENSG00000130703, ENSG00000133961, ENSG00000136315, ENSG00000137843, ENSG00000139323, ENSG00000140650, ENSG00000141858, ENSG00000141979, ENSG00000142539, ENSG00000144455, ENSG00000144785, ENSG00000145075, ENSG00000145391,
ENSG00000145979, ENSG00000146147, ENSG00000146521, ENSG00000148362, ENSG00000149557, ENSG00000150526, ENSG00000151327, ENSG00000151611, ENSG00000152926, ENSG00000154874, ENSG00000156273, ENSG00000157021, ENSG00000158169, ENSG00000158747, ENSG00000159216, ENSG00000159239, ENSG00000159712, ENSG00000162840, ENSG00000163156, ENSG00000163602, ENSG00000164053, ENSG00000164616, ENSG00000166272, ENSG00000166848, ENSG00000167774,
ENSG00000167807, ENSG00000168852, ENSG00000169075, ENSG00000169084, ENSG00000170647, ENSG00000170919, ENSG00000171570, ENSG00000174840, ENSG00000175170, ENSG00000176124, ENSG00000176659, ENSG00000176700, ENSG00000176752, ENSG00000176912, ENSG00000176933, ENSG00000177173, ENSG00000177337, ENSG00000177738, ENSG00000177822, ENSG00000178636, ENSG00000178882, ENSG00000179038, ENSG00000179082, ENSG00000179362, ENSG00000179979,
ENSG00000180071, ENSG00000180385, ENSG00000181135, ENSG00000181222, ENSG00000182057, ENSG00000182109, ENSG00000182257, ENSG00000182621, ENSG00000182722, ENSG00000183308, ENSG00000184012, ENSG00000184068, ENSG00000184220, ENSG00000184414, ENSG00000185168, ENSG00000186047, ENSG00000186152, ENSG00000186184, ENSG00000186301, ENSG00000186854, ENSG00000187534, ENSG00000187695, ENSG00000188002, ENSG00000188185, ENSG00000188223,
ENSG00000188365, ENSG00000188707, ENSG00000188765, ENSG00000188831, ENSG00000188850, ENSG00000196096, ENSG00000196295, ENSG00000196301, ENSG00000196605, ENSG00000196741, ENSG00000196826, ENSG00000197099, ENSG00000197182, ENSG00000197536, ENSG00000197670, ENSG00000197912, ENSG00000197943, ENSG00000198106, ENSG00000198211, ENSG00000198454, ENSG00000198923, ENSG00000198948, ENSG00000199691, ENSG00000200084, ENSG00000200475,
ENSG00000200649, ENSG00000200783, ENSG00000200895, ENSG00000201428, ENSG00000201533, ENSG00000202360, ENSG00000203321, ENSG00000203397, ENSG00000203441, ENSG00000203497, ENSG00000203546, ENSG00000203706, ENSG00000203709, ENSG00000203761, ENSG00000203804, ENSG00000204055, ENSG00000204188, ENSG00000204365, ENSG00000204685, ENSG00000204709, ENSG00000204860, ENSG00000204872, ENSG00000205361, ENSG00000205464, ENSG00000205534,
ENSG00000205579, ENSG00000205622, ENSG00000205625, ENSG00000205794, ENSG00000206120, ENSG00000206145, ENSG00000206828, ENSG00000207922, ENSG00000211673, ENSG00000212127, ENSG00000212541, ENSG00000212717, ENSG00000212743, ENSG00000212789, ENSG00000212978, ENSG00000213016, ENSG00000213028, ENSG00000213032, ENSG00000213060, ENSG00000213091, ENSG00000213160, ENSG00000213204, ENSG00000213297, ENSG00000213352, ENSG00000213411,
ENSG00000213488, ENSG00000213539, ENSG00000213594, ENSG00000213630, ENSG00000213667, ENSG00000213713, ENSG00000213740, ENSG00000213857, ENSG00000213877, ENSG00000213888, ENSG00000213904, ENSG00000213946, ENSG00000214121, ENSG00000214145, ENSG00000214178, ENSG00000214264, ENSG00000214347, ENSG00000214369, ENSG00000214439, ENSG00000214559, ENSG00000214593, ENSG00000214646, ENSG00000214796, ENSG00000214807, ENSG00000214820,
ENSG00000214826, ENSG00000214900, ENSG00000215067, ENSG00000215086, ENSG00000215102, ENSG00000215154, ENSG00000215351, ENSG00000215380, ENSG00000215418, ENSG00000215447, ENSG00000215464, ENSG00000215483, ENSG00000215765, ENSG00000215785, ENSG00000215838, ENSG00000215878, ENSG00000216360, ENSG00000216378, ENSG00000216775, ENSG00000217094, ENSG00000217416, ENSG00000217585, ENSG00000217801, ENSG00000218617, ENSG00000218672,
ENSG00000218772, ENSG00000218986, ENSG00000219273, ENSG00000219314, ENSG00000219392, ENSG00000219532, ENSG00000219565, ENSG00000219790, ENSG00000219891, ENSG00000220343, ENSG00000220347, ENSG00000220412, ENSG00000220505, ENSG00000220725, ENSG00000220734, ENSG00000220739, ENSG00000220745, ENSG00000220804, ENSG00000220871, ENSG00000221031, ENSG00000221990, ENSG00000222439, ENSG00000222448, ENSG00000223012, ENSG00000223396,
ENSG00000223398, ENSG00000223401, ENSG00000223436, ENSG00000223473, ENSG00000223475, ENSG00000223478, ENSG00000223485, ENSG00000223562, ENSG00000223575, ENSG00000223624, ENSG00000223635, ENSG00000223653, ENSG00000223669, ENSG00000223725, ENSG00000223734, ENSG00000223741, ENSG00000223745, ENSG00000223749, ENSG00000223774, ENSG00000223782, ENSG00000223799, ENSG00000223804, ENSG00000223815, ENSG00000223847, ENSG00000223897,
ENSG00000223910, ENSG00000224001, ENSG00000224014, ENSG00000224032, ENSG00000224043, ENSG00000224063, ENSG00000224067, ENSG00000224078, ENSG00000224086, ENSG00000224093, ENSG00000224126, ENSG00000224157, ENSG00000224162, ENSG00000224167, ENSG00000224187, ENSG00000224220, ENSG00000224260, ENSG00000224311, ENSG00000224321, ENSG00000224358, ENSG00000224365, ENSG00000224366, ENSG00000224367, ENSG00000224418, ENSG00000224441,
ENSG00000224467, ENSG00000224505, ENSG00000224579, ENSG00000224604, ENSG00000224616, ENSG00000224629, ENSG00000224647, ENSG00000224669, ENSG00000224702, ENSG00000224751, ENSG00000224786, ENSG00000224830, ENSG00000224856, ENSG00000224897, ENSG00000224906, ENSG00000224916, ENSG00000224967, ENSG00000224987, ENSG00000224988, ENSG00000225063, ENSG00000225094, ENSG00000225138, ENSG00000225173, ENSG00000225205, ENSG00000225264,
ENSG00000225302, ENSG00000225365, ENSG00000225401, ENSG00000225407, ENSG00000225442, ENSG00000225446, ENSG00000225448, ENSG00000225506, ENSG00000225511, ENSG00000225513, ENSG00000225549, ENSG00000225613, ENSG00000225632, ENSG00000225642, ENSG00000225650, ENSG00000225675, ENSG00000225720, ENSG00000225739, ENSG00000225741, ENSG00000225760, ENSG00000225779, ENSG00000225813, ENSG00000225850, ENSG00000225857, ENSG00000225864,
ENSG00000225880, ENSG00000225885, ENSG00000225938, ENSG00000225940, ENSG00000225969, ENSG00000225975, ENSG00000225978, ENSG00000225979, ENSG00000226005, ENSG00000226041, ENSG00000226072, ENSG00000226133, ENSG00000226149, ENSG00000226166, ENSG00000226200, ENSG00000226212, ENSG00000226229, ENSG00000226242, ENSG00000226314, ENSG00000226324, ENSG00000226330, ENSG00000226355, ENSG00000226419, ENSG00000226435, ENSG00000226440,
ENSG00000226445, ENSG00000226472, ENSG00000226515, ENSG00000226523, ENSG00000226577, ENSG00000226580, ENSG00000226659, ENSG00000226767, ENSG00000226773, ENSG00000226803, ENSG00000226822, ENSG00000226853, ENSG00000226856, ENSG00000226864, ENSG00000226944, ENSG00000227002, ENSG00000227014, ENSG00000227036, ENSG00000227038, ENSG00000227110, ENSG00000227175, ENSG00000227198, ENSG00000227236, ENSG00000227241, ENSG00000227262,
ENSG00000227295, ENSG00000227370, ENSG00000227398, ENSG00000227492, ENSG00000227508, ENSG00000227540, ENSG00000227543, ENSG00000227589, ENSG00000227634, ENSG00000227660, ENSG00000227671, ENSG00000227702, ENSG00000227706, ENSG00000227710, ENSG00000227773, ENSG00000227775, ENSG00000227776, ENSG00000227799, ENSG00000227803, ENSG00000227946, ENSG00000227953, ENSG00000227959, ENSG00000228007, ENSG00000228015, ENSG00000228037
